antennal lobe glomerulus DM2
Drosophila melanogaster, FlyBase phenotype annotations (phenotypic class, or the anatomical structure affected)

Dorso-lateral glomerulus of the adult antennal lobe. It lies dorsomedial to glomerulus VM7 and dorsomedial to glomerulus DM3.

Identifier: FBbt:00003971
Synonyms: antennal glomerulus DM2
Parent terms: is a adult olfactory antennal lobe glomerulus

Genes whose perturbation gives this phenotype (9):
- tup (tailup): tup<isl-1> (somatic clone) PMID:17276922; tup<1> PMID:17276922
- Chi (Chip): Chi<e5.5> PMID:17276922
- robo3 (roundabout 3): robo3<1> (somatic clone) PMID:15056612
- dock (dreadlocks): dock<04723> PMID:12588847
- Atg1 (Autophagy-related 1): Atg1<3> (somatic clone) PMID:21589871
- robo2 (roundabout 2): robo2<1> (somatic clone) PMID:15056612
- ct (cut): ct<C145> (somatic clone) PMID:17276922; ct<db3> PMID:17276922
- TkR99D (Tachykinin-like receptor at 99D): TkR99D<RNAi.UAS> (chemical conditional) PMID:19625621
- mam (mastermind): mam<k1514> PMID:17220884
